# PMC4931446-srep29046-s12.xls-79 Genes MEME-50 Genes AMD Down Compared To AMD Up

Organism: Homo sapiens
Source: Enrichr library Rummagene signatures
Set type: gene sets mined from supplementary tables of open-access papers
Resource: https://rummagene.com/

Labelled up (18):
FOXI1, ETV4, RXRA, SMAD4, FLI1, ZIC3, ZIC1, RBPJ, RUNX1, PPARA, MAF, KLF1, ZIC2, TLX1, TBX3, HSF1, NR1H4, HAND1

Study: PMC4931446
